HSFX2 (heat shock transcription factor family, X-linked 2)
Homo sapiens, ChEA3 tissue library, ovary

Content: genes co-expressed with the factor in samples of this tissue

Co-expressed genes (300):
LMAN1L, OPN1MW, PES1P1, RP11-1166P10.6, ANKRD54P1, RP11-640N20.6, SPMIP9, RP4-614C10.5, OR6N1, DNM1P30, OR5L1, RP1-20N18.4, RP11-96L14.8, RP11-497J7.2, IPPKP1, RP11-349A22.2, OR4K3, GS1-388B5.4, MTCO1P54, RP11-475I24.7, NEU2, RPS4XP4, OR8A2P, RABEPKP1, RP11-528A10.1,
OR11Q1P, ABCD1P4, PSMC1P6, MTCYBP11, AC079781.8, RP11-74E24.2, RP11-440I14.4, ABC7-481722F1.1, AC017104.4, ASS1P4, CHRNA3, KRT19P3, PPP1R26P4, RP11-545A16.3, KCNK16, TPT1P12, DUX4L34, RP11-529H20.3, ARL2BPP3, CACNG2, IGSF21, RBPMS2P1, EIF4BP8, RP11-12M9.3, ACP7,
BNIP3P20, FKBP4P7, RP11-261C10.7, RCC2P5, PLN, RP11-434I12.5, RP11-298C3.2, FTLP10, ERICH4, LRIT2, ADH5P3, RP11-30M20.1, TUBBP6, AC125238.3, H2BC16P, ARHGAP36, RP11-356O24.1, AC004899.3, CTRB2, HSDL1, RP5-988G15.1, TSGA10IP, PABPC1P13, RPGR, FAM186B,
CTD-2550O8.7, NACA2, RP11-167N4.5, SLC25A1P3, CEACAMP11, MICOS10-NBL1, RP11-402P6.9, GRIN1, AC020983.5, EIF4A2P5, BRINP1, RP11-109P14.2, IGKV1D-12, TMEM74B, AMZ2P1, UNGP3, MAPK8IP2, MAPK14, TSPY5P, UBE2QL1, MRPL9P1, FCER2, RPL26P19, RP11-292B8.2, PSAT1P4,
OR8B3, RP11-345J4.3, PPP6R1, PCGF6, CH17-125A10.1, FAM222A, RPL19P20, RP11-552J9.14, AC000077.2, AC068491.3, RP11-638L3.4, OR1F12P, RP11-820K3.2, TPRN, GS1-590J6.2, ZKSCAN7, NANOGP7, FAM234A, NARS1P2, IL40, TAAR8, AC090283.3, LARP1BP2, RP3-382I10.3, RPL7P22,
POLR2J4, FAM24A, PKD2, KLK2, AUH, TRGV9, PROKR1, HSPB9, NOTO, LPAR5, DLGAP4, NLK, RP4-791K14.2, C5AR2, TMBIM7P, RP11-347C12.3, OR4A21P, PRSS40A, RP11-76E16.2, ZBTB4, CD300LG, HOXC4, RAB5B, ZGPAT, RBM8B,
HAND2, TRIM56, ST3GAL1P1, PRAMENP, CDH26, DNAAF6, CDCP2, OR9G9, RNF113B, LTO1, PPARGC1B, YBX1P4, DDX3P3, RP11-542C16.2, ST8SIA3, DAGLA, ALG1L2, RPL5P1, BRD7P6, PRR9, RP11-402L1.12, RAB15, AC136289.1, RP11-10D7.5, PPFIBP2,
RP11-128B16.5, ARID5A, RP11-164C12.1, CCL15, FMN1, AC064836.3, AC002985.3, CERKL, R3HCC1, RP11-390K5.1, EPHA6, INKA2, SHH, CTB-60B18.23, RP3-359N14.1, SLC25A44, RP11-434D2.9, REG4, FOXA1, RP11-644F5.15, ETV7, IQCE, RAD54L2, RP11-54D18.2, TNR,
RP11-56P9.10, OR4F16, OR4F29, RLN1, RP11-56P9.8, CNPY4, RP11-214N16.2, ALOXE3, FRMD3, RP11-86K22.1, METRNL, RP11-798K23.3, A4GALT, LYPLA2P2, PRUNE1P1, RP11-561C5.4, IGKV2OR22-4, CAPN15, CRX, HRH2, RP11-81A22.5, IGSF1, RPL34P26, CH17-60O17.7, GARIN5A,
TRIM26, HEXIM1, ARMC3, ABC7-42418200C9.1, FOXD4L6, FAM74A4, ZNF677, FEZ1, SYBU, RWDD4P1, KRT18P16, WDR31, CCNB3P1, TIGD3, RNFT2, HEYL, RP11-73M18.11, TMIE, COMMD5, BLACE, C22orf15, AGAP13P, SOST, AC068044.1, LHX5,
MGC2752, NMUR1, HOXC6, IQSEC3, CAMK2B, AP1B1, SNTG1, APLN, AL353662.1, RP11-475I24.9, INSRR, CEACAM19, CLEC11A, DOCK8-AS1, MEF2A, CENPB, TRIM61, SALL4P2, CTD-2542C24.2, KRT80, MOGAT3, FAM163A, OR1J4, UPK2, TMEM191B,
KCNRG, SETDB1, MTND3P2, CA8, MAP3K11, CTD-2272G21.2, C1orf54, ZSWIM7, PHLDB3, STYXL2, ZNF485, PLA2G7, CALCOCO2, SUPT16HP1, EBPL, HMGB3P15, LEMD3, ELAVL3, GP2, TRADD, AC213203.1, SMIM31, AC006014.8, ZC2HC1A, CTD-2027I19.2
